KCNK15 (Homo sapiens): relations recorded in curated interaction databases

KCNK15 interacts with SFN (HPRD) [PMID 12433946]; YWHAB (HPRD) [PMID 12433946]; YWHAE (HPRD) [PMID 12433946]; YWHAG (HPRD) [PMID 12433946]; YWHAH (HPRD) [PMID 12433946]; YWHAQ (HPRD) [PMID 12433946]; YWHAZ (HPRD) [PMID 12433946].